Organism: Homo sapiens
Source: Harmonizome dataset GeneRIF Biological Term Annotations
Set type: biological term
Association: gene-biological term associations from literature-supported statements describing functions of genes
Measurement: association by literature curation

Genes (9):
LDHB, PLAUR, NEWENTRY, UROD, CRP, CALCA, NPPB, CD163, HFE

Gene set: pct
